Organism: Homo sapiens
Source: Alliance of Genome Resources disease annotations
Evidence codes: IAGP association of genotype and phenotype; IEA electronic annotation

Associated genes (1):
- ODAD2 (outer dynein arm docking complex subunit 2): implicated, IAGP | implicated via orthology, IEA based on Odad2 (Mmu)

Disease: primary ciliary dyskinesia 23
A primary ciliary dyskinesia that is characterized by autosomal recessive inheritance with outer dynein arm defect, respiratory distress and recurrent upper and lower airway infections, and variable occurence of situs inversus and has material basis in homozygous or compound heterozygous mutation in the ARMC4 gene on chromosome 10p.
Identifier: DOID:0110609
Synonyms: CILD23; CILIARY DYSKINESIA, PRIMARY, 23, WITH OR WITHOUT SITUS INVERSUS
Parent terms: is a primary ciliary dyskinesia
